Organism: Homo sapiens
Source: Harmonizome dataset DGIdb Drug Targets 2026
Set type: drug
Association: protein-drug associations by data aggregation and curation
Measurement: association by data aggregation

Genes (38):
- UGT1A5 (UDP glucuronosyltransferase family 1 member A5)
- DNMT1 (DNA methyltransferase 1)
- BAX (BCL2 associated X, apoptosis regulator)
- BCL2 (BCL2 apoptosis regulator)
- RPSA (ribosomal protein SA)
- BRCA1 (BRCA1 DNA repair associated)
- MBNL1 (muscleblind like splicing regulator 1)
- TOP2A (DNA topoisomerase II alpha)
- L3MBTL1 (L3MBTL histone methyl-lysine binding protein 1)
- PAX8 (paired box 8)
- RACGAP1 (Rac GTPase activating protein 1)
- WRN (WRN RecQ like helicase)
- RAD52 (RAD52 DNA repair protein)
- NPSR1 (neuropeptide S receptor 1)
- BLM (BLM RecQ like helicase)
- MPHOSPH8 (M-phase phosphoprotein 8)
- KAT2A (lysine acetyltransferase 2A)
- PPARD (peroxisome proliferator activated receptor delta)
- RECQL (RecQ like helicase)
- POLH (DNA polymerase eta)
- APEX1 (apurinic/apyrimidinic endodeoxyribonuclease 1)
- POLB (DNA polymerase beta)
- CBX1 (chromobox 1)
- MAPK1 (mitogen-activated protein kinase 1)
- FEN1 (flap structure-specific endonuclease 1)
- POLI (DNA polymerase iota)
- ATXN2 (ataxin 2)
- POLK (DNA polymerase kappa)
- KDM4E (lysine demethylase 4E)
- ATAD5 (ATPase family AAA domain containing 5)
- BAZ2B (bromodomain adjacent to zinc finger domain 2B)
- IDH1 (isocitrate dehydrogenase (NADP(+)) 1)
- KDM4A (lysine demethylase 4A)
- MAPT (microtubule associated protein tau)
- TP53 (tumor protein p53)
- VDR (vitamin D receptor)
- EHMT2 (euchromatic histone lysine methyltransferase 2)
- AR (androgen receptor)

Gene set: MITOXANTRONE HYDROCHLORIDE
Link: https://dgidb.org/results?searchType=drug&searchTerms=MITOXANTRONE HYDROCHLORIDE
